Organism: Mus musculus
Source: Enrichr library miRTarBase 2017
Set type: experimentally supported targets of a microRNA
Resource: http://mirtarbase.mbc.nctu.edu.tw/

Genes (220):
Bloc1s3, ZNF3, Nucks1, Ncan, Cramp1, Lrrn4cl, Ercc6, Srxn1, Ppih, Airim, Mzt1, Rac2, Slc25a51, Rfxank, Nrcam, Pin1, Slc2a4, Nmrk2, Sap18, ZNF444, Rrp36, Smtnl2, Cst6, Tapbp, Atad2,
Nup214, Tceanc, C6ORF47, Cyb5d2, Ston2, Cercam, SLC35E2B, Trmt10a, Pctp, Pigv, Pofut1, Gdf3, Ciao2a, Bysl, Gtpbp3, Pde4c, Plekhh1, P2ry4, Stam, Tfcp2, Efr3b, Nhsl2, Bbs1, Man2a2, Rragd,
Klhl41, Smad9, Zmat3, Acer1, Pycr1, Lekr1, Mga, Dynll1, Slc35e1, Abi2, Mrpl17, Lats1, Gla, Ranbp3l, Gng2, Ecm2, Gaa, Polr3gl, Azi2, Eid1, Gk5, Iba57, Rbm34, KIAA1551, H4c16,
Eno2, Afap1, Mrpl11, Arpc4, Smco1, Tubb4a, Rmi2, Siral2, C2ORF80, Dars2, Ajuba, Usp45, Akap8, Ebna1bp2, Tstd2, Luc7l2, Timmdc1, Trim44, Mrpl40, Cdnf, Bcs1l, Plaat3, Ddhd2, ZNF317, Prdx1,
Ifngr2, Hnrnpc, Exosc4, Ttc5, Ntf5, Nop9, Knop1, Aqp7, Slc8b1, Inpp5e, Nkiras1, Ptpn2, Mrpl35, Senp5, Gdpgp1, Gata5, Sema3e, Supt7l, Trim27, Commd8, Sgms2, Bpnt1, Tor1aip2, Isg20l2, Nucleolin,
Nosip, Ube2n, Rinl, ZNF558, Ing5, Arvcf, Hnrnpab, Sema4b, Mrtfb, Cbfa2t2, Fadd, Vamp3, Trappc13, Steap4, Elovl1, ZNF780B, Cep97, Zfp354a, Tasor, Zfp830, Pnpla3, Poglut3, Tmx4, Slc15a1, Htr5a,
Pfas, Lpp, Kcnk6, Ubac1, Soat1, Rrp1b, Rbak, Osbpl8, Ercc4, Mcc, Stx17, Kl, Ifnar1, Fbxo43, Strbp, Marchf2, Mrgprx2, Xpo1, Ift56, KIAA0408, Pdxk, Mroh1, Emc1, Dusp3, Ccdc127,
Zbtb8a, Plxna2, Cwc25, Dnase2a, Tox4, Tex9, Foxl1, Dtna, Thap2, Tigd3, Xkrx, Slc27a1, Sco1, Tube1, Sfxn2, Tbc1d24, Dhx37, Gmeb1, Irgm1, Tnfaip6, Lix1, Ulk1, Iqcg, N4bp2l2, Akap5,
Plin3, Gpcpd1, Slc39a1, Sc5d, Dock3, Git2, Zdhhc3, Ccdc62, Gnl3l, Ctsa, Zbtb6, Gcnt3, Ostf1, Decr2, Trim36, Pex13, Lrrc58, Arhgap19, Six4, Xrcc2

Set: mmu-miR-665-3p
